Set: multimeric ribonuclease P complex
Species: Homo sapiens
Database: Harmonizome dataset GO Cellular Component Annotations 2025
Description: A ribonuclease P complex that generally contains a single RNA molecule and several protein molecules. Examples of this complex are found in Archaeal species. (Gene Ontology, GO_0030681)
Link: http://amigo.geneontology.org/amigo/term/GO:0030681
Set type: cellular component
Association: gene-cellular component associations from curated gene annotations
Measurement: association by literature curation

Genes (10):
NLRP2B POP5 POP7 PYDC1 RPP14 RPP21 RPP25 RPP30 RPP38 RPP40
